Relations of Homo sapiens BCL9L in curated interaction databases, through Pathway Commons

BCL9L interacts with AR (IntAct/BioGRID) [PMID 33640491]; BCL9 (BioGRID) [PMID 24981860]; CDC73 (BioGRID) [PMID 17113272]; CTNNB1 (BioGRID) [PMID 24360964]; DTX2 (BioGRID) [PMID 35198878]; DVL2 (BioGRID) [PMID 34299191]; ESR1 (IntAct/BioGRID) [PMID 31527615]; ESR2 (BioGRID) [PMID 29509190]; EWSR1 (BioGRID) [PMID 24999758]; EZH2 (BioGRID) [PMID 27634302]; ISL1 (BioGRID) [PMID 24981860]; ISL2 (BioGRID) [PMID 24981860]; LDB1 (BioGRID) [PMID 24981860]; LHX2 (IntAct/BioGRID) [PMID 35140242]; LHX4 (IntAct/BioGRID) [PMID 24981860, 35140242]; LHX6 (IntAct/BioGRID) [PMID 35140242]; LMO4 (BioGRID) [PMID 24981860]; MTSS2 (BioGRID) [PMID 33961781]; NUP35 (BioGRID) [PMID 32344865]; NUP43 (BioGRID) [PMID 37689310]; ORC6 (BioGRID) [PMID 24981860]; PAX9 (IntAct/BioGRID) [PMID 35140242]; PPP1CA (BioGRID) [PMID 29669786]; PYGO1 (IntAct/BioGRID) [PMID 24981860]; PYGO2 (IntAct/BioGRID) [PMID 24981860, 33961781].
BCL9L interacts with ROCK2 (IntAct) [PMID 30413785]; SH3PXD2B (BioGRID) [PMID 33961781]; SNRNP40 (BioGRID) [PMID 37689310]; SOX2 (IntAct/BioGRID) [PMID 35140242]; SP7 (IntAct/BioGRID) [PMID 35140242]; SRPK2 (BioGRID) [PMID 26167880]; SSBP2 (BioGRID) [PMID 24981860]; SSBP3 (BioGRID) [PMID 24981860]; SSBP4 (BioGRID) [PMID 24981860]; STAT3 (IntAct) [PMID 30413785]; SUZ12 (BioGRID) [PMID 27634302]; TBR1 (IntAct/BioGRID) [PMID 35140242]; TLE3 (BioGRID) [PMID 37689310]; TLX3 (IntAct/BioGRID) [PMID 35140242]; VIRMA (BioGRID) [PMID 29507755]; WWOX (IntAct) [PMID 25678599]; YAP1 (IntAct/BioGRID) [PMID 24255178]; ZRANB1 (BioGRID) [PMID 35944360].